GO term: ribosomal protein S6 kinase activity
Species: Xenopus tropicalis
Database: Gene Ontology annotations
Description: Catalysis of the reaction: ribosomal protein S6 + ATP = ribosomal protein S6 phosphate + ATP.
Identifier: GO:0004711
Parent terms: is a protein serine/threonine kinase activity
Aspect: molecular function
Evidence codes: IBA biological aspect of ancestor; IEA electronic annotation

Genes annotated directly (1):
- rps6ka2 (ribosomal protein S6 kinase A2): enables, IEA; IBA

Genes annotated directly: enables, IBA (4):
LOC105948302, rps6ka1, rps6ka6, rps6ka3
